Organism: Caenorhabditis elegans
Source: Gene Ontology annotations
Aspect: molecular function
Evidence codes: IPI physical interaction

Genes annotated directly (2):
- pop-1 (Protein pop-1): enables, IPI with cbp-1 PMID:12651889
- unc-3 (Transcription factor unc-3): enables, IPI with cbp-1 PMID:25790851

GO term: histone acetyltransferase binding
Binding to an histone acetyltransferase.
Identifier: GO:0035035
Synonyms: histone acetylase binding
Parent terms: is a enzyme binding
